Therapeutic Target Database, literature-reported target

Drugs by highest clinical status
Investigative: alpha-ketoglutaric acid (agonist); LTE4 (agonist)

Function: Receptor for alpha-ketoglutarate. Seems to act exclusively through a G(q)-mediated pathway (By similarity).
Synonyms: P2Y15; P2Y-like nucleotide receptor; P2Y-like GPCR; P2Y purinoceptor 15; P2RY15; GPR99; GPR80; G-protein coupled receptor 99; G-protein coupled receptor 80; Alpha-ketoglutarate receptor 1; 2-oxoglutarate receptor 1
Gene: OXGR1
Target: Oxoglutarate receptor (OXGR1)
